Thrombocytopenia 5
Rattus norvegicus, Rat Genome Database disease ontology annotations

An autosomal dominant disorder characterized by a decreased number of platelets and a bleeding tendency. Affected individuals have an increased susceptibility to the development of hematologic malignancies, and possibly to solid neoplasms. (OMIM)

Identifier: DOID:9005805
Synonyms: THC5; THROMBOCYTOPENIA 5 WITH INCREASED SUSCEPTIBILITY TO MALIGNANCY; THROMBOCYTOPENIA, AUTOSOMAL DOMINANT, 5
Parent terms: is a thrombocytopenia
Evidence codes: ISO sequence orthology

Genes annotated directly (2):
- Etv6 (ETS variant transcription factor 6): ISO from OMIM; ISO from ClinVar PMID:15806161
- Cldn16 (claudin 16): ISO from ClinVar PMID:25741868
